Organism: Homo sapiens
Source: Probes & Drugs

Targets (5):
- TGFBR2 (transforming growth factor beta receptor 2): inhibitor; biochemical pActivity 5.89
- TNIK (TRAF2 and NCK interacting kinase): inhibitor; biochemical pActivity 5.94
- NQO2 (N-ribosyldihydronicotinamide:quinone dehydrogenase 2): inhibitor; biochemical pActivity 6.78
- ACVR1B (activin A receptor type 1B): inhibitor; biochemical pActivity 6.16
- TGFBR1 (transforming growth factor beta receptor 1): inhibitor; biochemical pActivity 6.77

Compound: GW679410X
